Alcoholic liver disease
Rattus norvegicus, miEAA, KEGG mature

microRNAs (28):
- rno-let-7i-5p
- rno-miR-103-3p
- rno-miR-107-3p
- rno-miR-122-5p
- rno-miR-132-3p
- rno-miR-138-5p
- rno-miR-140-5p
- rno-miR-146a-5p
- rno-miR-16-5p
- rno-miR-181c-5p
- rno-miR-199a-5p
- rno-miR-19b-3p
- rno-miR-200a-3p
- rno-miR-203a-3p
- rno-miR-21-5p
- rno-miR-212-3p
- rno-miR-24-3p
- rno-miR-25-3p
- rno-miR-26b-5p
- rno-miR-27a-3p
- rno-miR-29a-3p
- rno-miR-322-5p
- rno-miR-34a-5p
- rno-miR-350
- rno-miR-351-3p
- rno-miR-92b-3p
- rno-miR-93-5p
- rno-miR-9a-5p
